Organism: Homo sapiens
Source: Harmonizome dataset GO Biological Process Annotations
Set type: biological process
Association: gene-biological process associations from curated gene annotations
Measurement: association by literature curation

Genes (54):
- AGT (angiotensinogen)
- AGTR2 (angiotensin II receptor type 2)
- BAX (BCL2 associated X, apoptosis regulator)
- BCL10 (BCL10 immune signaling adaptor)
- BID (BH3 interacting domain death agonist)
- BMPR1B (bone morphogenetic protein receptor type 1B)
- CASP8 (caspase 8)
- CAV1 (caveolin 1)
- CTNNA1 (catenin alpha 1)
- CYLD (CYLD lysine 63 deubiquitinase)
- DAPK3 (death associated protein kinase 3)
- DEDD2 (death effector domain containing 2)
- FADD (Fas associated via death domain)
- FAF1 (Fas associated factor 1)
- FAS (Fas cell surface death receptor)
- G0S2 (G0/G1 switch 2)
- GPER1 (G protein-coupled estrogen receptor 1)
- HTRA2 (HtrA serine peptidase 2)
- HYAL2 (hyaluronidase 2)
- INHBA (inhibin subunit beta A)
- ITM2C (integral membrane protein 2C)
- JAK3 (Janus kinase 3)
- LTBR (lymphotoxin beta receptor)
- MAL (mal, T cell differentiation protein (MAL blood group))
- NF1 (neurofibromin 1)
- PAK2 (p21 (RAC1) activated kinase 2)
- PDIA3 (protein disulfide isomerase family A member 3)
- PEA15 (proliferation and apoptosis adaptor protein 15)
- PIDD1 (p53-induced death domain protein 1)
- PMAIP1 (phorbol-12-myristate-13-acetate-induced protein 1)
- PML (PML nuclear body scaffold)
- PPP1CA (protein phosphatase 1 catalytic subunit alpha)
- PPP2R1A (protein phosphatase 2 scaffold subunit Aalpha)
- PPP2R1B (protein phosphatase 2 scaffold subunit Abeta)
- PSEN2 (presenilin 2)
- PYCARD (PYD and CARD domain containing)
- RBCK1 (RANBP2-type and C3HC4-type zinc finger containing 1)
- RET (ret proto-oncogene)
- RIPK1 (receptor interacting serine/threonine kinase 1)
- RUNX3 (RUNX family transcription factor 3)
- SFRP1 (secreted frizzled related protein 1)
- SIGLEC1 (sialic acid binding Ig like lectin 1)
- SKIL (SKI like proto-oncogene)
- SRPX (sushi repeat containing protein X-linked)
- STK3 (serine/threonine kinase 3)
- STK4 (serine/threonine kinase 4)
- TGFB2 (transforming growth factor beta 2)
- THBS1 (thrombospondin 1)
- TNFRSF12A (TNF receptor superfamily member 12A)
- TNFSF10 (TNF superfamily member 10)
- TRAF2 (TNF receptor associated factor 2)
- TRPS1 (transcriptional repressor GATA binding 1)
- WWOX (WW domain containing oxidoreductase)
- ZSWIM2 (zinc finger SWIM-type containing 2)

Gene set: positive regulation of extrinsic apoptotic signaling pathway
Any process that activates or increases the frequency, rate or extent of extrinsic apoptotic signaling pathway. (Gene Ontology, GO_2001238)
Link: http://amigo.geneontology.org/amigo/term/GO:2001238
